Organism: Homo sapiens
Source: Enrichr library BioPlanet 2019
Set type: genes taking part in a curated pathway
Resource: https://tripod.nih.gov/bioplanet/

Genes (15):
HSD3B7, CYP8B1, SLC27A2, CYP27A1, AKR1D1, ACOT8, ABCB11, AMACR, AKR1C4, SCP2, HSD17B4, BAAT, ACOX2, CYP7A1, SLC27A5

Set: Bile acid and bile salt biosynthesis via 7-alpha-hydroxycholesterol
